nucleus (GO:0005634)
Gallus gallus, miEAA, GO Annotations indirect mature

microRNAs (11):
- gga-miR-103-3p
- gga-miR-128-3p
- gga-miR-130a-3p
- gga-miR-181a-5p
- gga-miR-199-5p
- gga-miR-21-5p
- gga-miR-2131-5p
- gga-miR-221-3p
- gga-miR-23b-5p
- gga-miR-375
- gga-miR-9-5p
